# regulation of apoptotic cell clearance (GO:2000425)

Organism: Rattus norvegicus
Source: miEAA, GO Annotations indirect mature

microRNAs (2):
- rno-miR-218a-5p
- rno-miR-181a-5p
